Phenotype: Abnormal leukocyte count
Species: Homo sapiens
Database: Human Phenotype Ontology gene annotations
Description: Number of leukocytes per volume of blood beyond normal limits.
Identifier: HP:0011893
Synonyms: Abnormal white blood cell count
Parent terms: is a Abnormal leukocyte morphology
Child terms with annotated genes: Decreased total leukocyte count (171); Increased total leukocyte count (110); Abnormal monocyte count (27); Abnormal granulocyte count (290); Abnormal lymphocyte count (206)
Further genes annotated only to more specific terms: 502

Genes in whose patients this phenotype was looked for and not seen (2):
- EPB42 (erythrocyte membrane protein band 4.2): hereditary spherocytosis type 5 (OMIM:612690, 0/1)
- TOP2B : B-cell immunodeficiency, distal limb anomalies, and urogenital malformations (OMIM:609296, 0/3)
